REG1
Saccharomyces cerevisiae, YeastEnrichr library GO Biological Process 2018

Set type: genes annotated to a Gene Ontology biological process

Genes (64):
OPI1, RTF1, ABF1, SRB7, RAD23, MOT3, RAD4, MAF1, HAP5, SIN4, NUT2, DAT1, GCN4, SPP41, ROX1, ESA1, ERT1, RCO1, SRB8, HIR1, IZH2, FKH1, SUM1, REG2, SIN3,
SPT6, RPH1, ISW2, SPT10, YGR122W, NUP120, MIG1, RPN4, NUP133, HST4, MED11, ROX3, MCM1, NCB2, FKH2, IXR1, FYV5, MIG2, YOX1, LEU3, BMH1, BUR6, YTA7, PGD1, NRG1,
SPT2, AFT1, RFM1, FAP1, SPT8, GZF3, PHO23, MOT1, HTB1, ESS1, RIO1, GIS1, RPA12, WHI5
